Organism: Homo sapiens
Source: Rat Genome Database disease ontology annotations
Evidence codes: IAGP association of genotype and phenotype

Genes annotated directly (1):
- UROD (uroporphyrinogen decarboxylase): IAGP from ClinVar; IAGP from ClinVar PMID:10980536; IAGP from ClinVar PMID:11069625; 1 more

Disease: hepatoerythropoietic porphyria
An autosomal recessive cutaneous porphyria that is due to a deficiency of UROPORPHYRINOGEN DECARBOXYLASE in both the LIVER and the BONE MARROW. Similar to PORPHYRIA CUTANEA TARDA, this disorder is caused by defects in the fifth enzyme in the 8-enzyme biosynthetic pathway of HEME, but is a homozygous enzyme deficiency with less than 10% of the normal enzyme activity. Cutaneous lesions are severe and mutilating.
Identifier: DOID:5230
Synonyms: erythrohepatic porphyria; erythrohepatic porphyrias; hepatoerythropoietic porphyrias
Parent terms: is a acute porphyria; is a Hepatic Porphyrias
